Phenotype: normal cellular tyrosine level
Species: Schizosaccharomyces pombe
Database: PomBase single-locus phenotype annotations
Description: A cell phenotype observed in the vegetative growth phase of the life cycle in which the amount of L-tyrosine measured in the cell is normal (i.e. indistinguishable from wild type).
Identifier: FYPO:0001641
Synonyms: normal cellular L-tyrosine level; normal cellular tyrosine level during vegetative growth; normal level of tyrosine in cell
Parent terms: is a normal level of substance in cell during vegetative growth
Child terms with annotated genes: normal vacuolar tyrosine level (1)

Genes whose perturbation gives this phenotype (2):
- atg22 (vacuolar amino acid transmembrane transporter Atg22): atg22delta (deletion, Substance quantification) PMID:21307582
- vma1 (V-type ATPase V1 domain-containing subunit A): vma1delta (deletion, Substance quantification) PMID:19734666
